Organism: Mus musculus
Source: MSigDB 2026.2.Mm, Mammalian Phenotype Ontology

Members (13):
Ids, Lmna, Six1, Isl1, Ednra, Eya1, Mecom, Hoxa2, Eya4, Nisch, Fbxo11, Gsc, Enpp1

Set: MP_ABNORMAL_TYMPANIC_MEMBRANE_MORPHOLOGY
any structural anomaly of the thin, tense membrane forming the greater part of the lateral wall of the tympanic cavity and separating it from the external acoustic meatus; the tympanic membrane constitutes the boundary between the external and middle ear
Exact source: MP:0006018
